Organism: Homo sapiens
Source: Harmonizome dataset HMDB Metabolites of Enzymes
Set type: metabolite
Association: protein-metabolite associations by manual literature curation
Measurement: association by literature curation

Genes (34):
PNLIPRP1, P4HB, DGAT2, PNPLA4, MGLL, MTTP, APOB, CD36, PNPLA3, SLC27A1, MOGAT1, CEL, LIPC, MOGAT2, DGAT1, APOA1, LPL, APOA4, APOA5, PLB1, APOE, CPT1A, APOC3, LIPA, LIPG,
CES1, PNLIP, CETP, LIPF, MOGAT3, CPT2, CPT1B, LIPE, PNLIPRP2

Gene list: TG(18:3(6Z,9Z,12Z)/20:3(5Z,8Z,11Z)/18:4(6Z,9Z,12Z,15Z))
Link: http://www.hmdb.ca/metabolites/HMDB53021
